Organism: Caenorhabditis elegans
Source: WormEnrichr library GO Biological Process GeneRIF
Set type: genes linked to the term through PubMed papers that mention both

Genes (33):
- mig-21 (Abnormal cell migration protein 21)
- vab-1 (Ephrin receptor 1)
- ani-1 (Anillin-like protein 1)
- mes-6 (Polycomb protein mes-6)
- mes-3 (Polycomb protein mes-3)
- nfm-1 (FERM domain-containing protein)
- unc-40 (Netrin receptor unc-40)
- cam-1 (Tyrosine-protein kinase receptor cam-1)
- cdh-4 (Cadherin-4)
- mab-3 (Protein male abnormal 3)
- egl-20 (Protein Wnt)
- kal-1 (WAP-type 'four-disulfide core)
- sem-5 (Sex muscle abnormal protein 5)
- spon-1 (Spondin-1)
- let-60 (Ras protein let-60)
- mig-15 (Serine/threonine-protein kinase mig-15)
- lin-39 (Homeobox protein lin-39)
- ham-1 (Stork-head box protein ham-1)
- abl-1 (F-actin binding domain-containing protein;Tyrosine-protein kinase;Tyrosine-protein kinase abl-1)
- src-1 (Tyrosine protein-kinase src-1)
- mig-2 (Ras-related C3 botulinum toxin substrate 1;Signal recognition particle protein)
- hse-5 (D-glucuronyl C5-epimerase)
- mig-5 (Segment polarity protein dishevelled homolog mig-5)
- sdn-1 (Syndecan;putative syndecan)
- egl-5 (Homeobox protein egl-5)
- dpy-19 (C-mannosyltransferase dpy-19)
- ina-1 (Integrin alpha ina-1)
- mes-2 (Histone-lysine N-methyltransferase mes-2)
- bar-1 (Beta-catenin/armadillo-related protein 1)
- mab-5 (Homeobox protein mab-5)
- ptp-3 (Tyrosine-protein phosphatase Lar-like;protein-tyrosine-phosphatase)
- lin-32 (Protein lin-32)
- tbx-2 (T-box protein 2)

Gene set: neuroblast migration (GO:0097402)
